HES2 (Homo sapiens): relations recorded in curated interaction databases

HES2 interacts with PRC1 (BioGRID) [PMID 31586073]; SLFN11 (BioGRID) [PMID 33536335]; TOP3B (BioGRID) [PMID 35748872].